ASPC1
Homo sapiens, Harmonizome dataset CCLE Cell Line Gene CNV Profiles

Set type: cell line
Association: gene-cell line associations by copy number variation of gene across cell lines
Measurement: copy number variation by microarray

High copy number (106):
- ARPC1B (actin related protein 2/3 complex subunit 1B)
- ARPC1A (actin related protein 2/3 complex subunit 1A)
- MIR3609 (microRNA 3609)
- TMEM72-AS1 (TMEM72 antisense RNA 1)
- TMEM130 (transmembrane protein 130)
- KPNA7 (karyopherin subunit alpha 7)
- MYH16 (myosin heavy chain 16)
- PDAP1 (PDGFA associated protein 1)
- TRRAP (transformation/transcription domain associated protein)
- SMURF1 (SMAD specific E3 ubiquitin protein ligase 1)
- GPR158 (G protein-coupled receptor 158)
- BRI3 (brain protein I3)
- TECPR1 (tectonin beta-propeller repeat containing 1)
- BHLHA15 (basic helix-loop-helix family member a15)
- MGC72080
- LMTK2 (lemur tail kinase 2)
- LOC541473
- CELA3B (chymotrypsin like elastase 3B)
- BAIAP2L1 (BAR/IMD domain containing adaptor protein 2 like 1)
- NPTX2 (neuronal pentraxin 2)
- NPAS3 (neuronal PAS domain protein 3)
- ERBB4 (erb-b2 receptor tyrosine kinase 4)
- ASNS (asparagine synthetase (glutamine-hydrolyzing))
- TAC1 (tachykinin precursor 1)
- SYT2 (synaptotagmin 2)
- PEG10 (paternally expressed 10)
- PDK4 (pyruvate dehydrogenase kinase 4)
- PON2 (paraoxonase 2)
- PON1 (paraoxonase 1)
- PON3 (paraoxonase 3)
- ASB4 (ankyrin repeat and SOCS box containing 4)
- DLX5 (distal-less homeobox 5)
- SEM1 (SEM1 26S proteasome subunit)
- DLX6-AS1 (DLX6 antisense RNA 1)
- DLX6 (distal-less homeobox 6)
- CASD1 (CAS1 domain sialic acid O acetyltransferase 1)
- SGCE (sarcoglycan epsilon)
- COL1A2 (collagen type I alpha 2 chain)
- DYNC1I1 (dynein cytoplasmic 1 intermediate chain 1)
- NUTM2A-AS1 (NUTM2A antisense RNA 1)
- SDHAF3 (succinate dehydrogenase complex assembly factor 3)
- PPP1R9A (protein phosphatase 1 regulatory subunit 9A)
- LOC100506136
- MIR591 (microRNA 591)
- SLC25A13 (solute carrier family 25 member 13)
- ADGRB3 (adhesion G protein-coupled receptor B3)
- FAM133B (family with sequence similarity 133 member B)
- NAALADL2 (N-acetylated alpha-linked acidic dipeptidase like 2)
- CARHSP1 (calcium regulated heat stable protein 1)
- HAPSTR1 (HUWE1 associated protein modifying stress responses)
- GRIN2A (glutamate ionotropic receptor NMDA type subunit 2A)
- MIR1468 (microRNA 1468)
- TMEM186 (transmembrane protein 186)
- PMM2 (phosphomannomutase 2)
- ASB12 (ankyrin repeat and SOCS box containing 12)
- AMER1 (APC membrane recruitment protein 1)
- ABAT (4-aminobutyrate aminotransferase)
- EMP2 (epithelial membrane protein 2)
- OCM2 (oncomodulin 2)
- TMEM114 (transmembrane protein 114)
- METTL22 (methyltransferase 22, Kin17 lysine)
- ZC4H2 (zinc finger C4H2-type containing)
- MTMR8 (myotubularin related protein 8)
- ATF7IP2 (activating transcription factor 7 interacting protein 2)
- TEKT5 (tektin 5)
- ARHGEF9 (Cdc42 guanine nucleotide exchange factor 9)
- SIRPB1 (signal regulatory protein beta 1)
- USP7 (ubiquitin specific peptidase 7)
- RSL1D1 (ribosomal L1 domain containing 1)
- GSPT1 (G1 to S phase transition 1)
- NUBP1 (NUBP iron-sulfur cluster assembly factor 1, cytosolic)
- TVP23A (trans-golgi network vesicle protein 23 homolog A)
- LITAF (lipopolysaccharide induced TNF factor)
- TNFRSF17 (TNF receptor superfamily member 17)
- SPIN4 (spindlin family member 4)
- TNP2 (transition protein 2)
- PRM1 (protamine 1)
- PRM3 (protamine 3)
- PRM2 (protamine 2)
- DEXI (Dexi homolog)
- CIITA (class II major histocompatibility complex transactivator)
- SNN (stannin)
- RMI2 (RecQ mediated genome instability 2)
- SOCS1 (suppressor of cytokine signaling 1)
- TXNDC11 (thioredoxin domain containing 11)
- TFPI2 (tissue factor pathway inhibitor 2)
- GNGT1 (G protein subunit gamma transducin 1)
- GNG11 (G protein subunit gamma 11)
- CLEC16A (C-type lectin domain containing 16A)
- BCAR4 (breast cancer anti-estrogen resistance 4)
- MIR4652 (microRNA 4652)
- MIR489 (microRNA 489)
- MIR653 (microRNA 653)
- CALCR (calcitonin receptor)
- BET1 (Bet1 golgi vesicular membrane trafficking protein)
- ZC3H7A (zinc finger CCCH-type containing 7A)
- LINC01278 (long independently transcribed non-coding RNA 1278)
- MIR4779 (microRNA 4779)
- MRPL35 (mitochondrial ribosomal protein L35)
- SNORD94 (small nucleolar RNA, C/D box 94)
- IMMT (inner membrane mitochondrial protein)
- PTCD3 (pentatricopeptide repeat domain 3)
- PIK3R3 (phosphoinositide-3-kinase regulatory subunit 3)
- REEP1 (receptor accessory protein 1)
- DOCK10 (dedicator of cytokinesis 10)
- POLR1A (RNA polymerase I subunit A)

Low copy number (39):
- EXD1 (exonuclease 3'-5' domain containing 1)
- CACNA1C-AS1 (CACNA1C antisense RNA 1)
- PPA2 (inorganic pyrophosphatase 2)
- KIR3DL2 (killer cell immunoglobulin like receptor, three Ig domains and long cytoplasmic tail 2)
- ALS2 (alsin Rho guanine nucleotide exchange factor ALS2)
- KIR2DS4 (killer cell immunoglobulin like receptor, two Ig domains and short cytoplasmic tail 4 (gene/pseudogene))
- SELENOS (selenoprotein S)
- SNRPA1 (small nuclear ribonucleoprotein polypeptide A')
- BORCS5 (BLOC-1 related complex subunit 5)
- CHSY1 (chondroitin sulfate synthase 1)
- LRRK1 (leucine rich repeat kinase 1)
- HECW2 (HECT, C2 and WW domain containing E3 ubiquitin protein ligase 2)
- KIR2DL4 (killer cell immunoglobulin like receptor, two Ig domains and long cytoplasmic tail 4)
- CACNA1C (calcium voltage-gated channel subunit alpha1 C)
- MIR744 (microRNA 744)
- ZNF18 (zinc finger protein 18)
- DNAH9 (dynein axonemal heavy chain 9)
- MACF1 (microtubule actin crosslinking factor 1)
- LOC100631378
- TRIM28 (tripartite motif containing 28)
- PRB2 (proline rich protein BstNI subfamily 2)
- MIR5009 (microRNA 5009)
- TANC1 (tetratricopeptide repeat, ankyrin repeat and coiled-coil containing 1)
- CHMP2A (charged multivesicular body protein 2A)
- UBE2M (ubiquitin conjugating enzyme E2 M)
- MZF1 (myeloid zinc finger 1)
- MAP2K4 (mitogen-activated protein kinase kinase 4)
- DEFA1 (defensin alpha 1)
- DEFT1P (defensin theta 1, pseudogene)
- DEFA1B (defensin alpha 1B)
- DEFT1P2 (defensin theta 1, pseudogene 2)
- LOC100131691
- CENPBD2P (CENPB DNA-binding domains containing 2, pseudogene)
- KIR3DL1 (killer cell immunoglobulin like receptor, three Ig domains and long cytoplasmic tail 1)
- SV2C (synaptic vesicle glycoprotein 2C)
- DPYD (dihydropyrimidine dehydrogenase)
- ADGRD1 (adhesion G protein-coupled receptor D1)
- ABR (ABR activator of RhoGEF and GTPase)
- CDC42BPA (CDC42 binding protein kinase alpha)
